Set: glucosylceramide metabolic process (GO:0006678)
Species: Caenorhabditis elegans
Database: WormEnrichr library GO Biological Process AutoRIF
Set type: genes linked to the term through PubMed papers that mention both

Genes (9):
alfa-1 algn-8 ceh-36 cgt-1 cgt-2 cgt-3 daf-7 ncr-1 rrf-1
